GO term: synapse assembly involved in innervation
Species: Macaca mulatta
Database: Gene Ontology annotations
Description: The assembly of a synapse within a target tissue in which a nerve is invading.
Identifier: GO:0060386
Synonyms: synapse biogenesis involved in innervation; synaptogenesis involved in innervation
Parent terms: is a synapse assembly; part of innervation
Aspect: biological process
Evidence codes: IBA biological aspect of ancestor

Genes annotated directly (1):
- FBXO45 (F-box protein 45): involved in, IBA
